Organism: Macaca mulatta
Source: Gene Ontology annotations
Aspect: biological process
Evidence codes: IEA electronic annotation

Genes annotated directly (1):
- CXCL13 (C-X-C motif chemokine ligand 13): involved in, IEA

GO term: B cell chemotaxis across high endothelial venule
The movement of a B cell to cross a high endothelial venule in response to an external stimulus.
Identifier: GO:0035769
Synonyms: B-cell chemotaxis across high endothelial venule
Parent terms: is a lymphocyte chemotaxis across high endothelial venule; is a B cell chemotaxis
